# spinocerebellar ataxia 28

Organism: Xenopus laevis
Source: Alliance of Genome Resources disease annotations
Evidence codes: IEA electronic annotation

An autosomal dominant cerebellar ataxia that is characterized by progressive ataxia, dysarthria, hyperreflexia, ophthalmoparesis, nystagmus and ptosis, and has material basis in mutation in the AFG3L2 gene.

Associated genes (1):
- afg3l2.L (AFG3-like AAA ATPase 2 L homeolog): implicated via orthology, IEA based on AFG3L2 (Hsa)

Identifier: DOID:0050977
Synonyms: SCA28; spinocerebellar ataxia type 28
Parent terms: is a autosomal dominant cerebellar ataxia
